intrauterine growth
Homo sapiens, Harmonizome dataset GAD Gene-Disease Associations

disease cluster belonging to disease group reproduction (Genetic Association Database)

Set type: disease
Association: gene-disease associations curated from genetic association studies
Measurement: genetic association by data aggregation from genome-wide association and other genetic association studies

Genes (13):
ACP1 ADA CYP17A1 CYP1A1 F2 F5 F8 GH1 GSTM1 GSTP1 GSTT1 MTHFR SERPINE1
